Organism: Schizosaccharomyces pombe
Source: Gene Ontology annotations
Aspect: biological process
Evidence codes: EXP inferred from experiment; IBA biological aspect of ancestor; IDA direct assay; IEA electronic annotation; IGI genetic interaction; IMP mutant phenotype; ISO sequence orthology

Genes annotated directly (5):
- eca39 (branched chain amino acid aminotransferase Eca39): involved in, IGI with UniProtKB:P38891 PMID:9483807
- ilv1 (acetolactate synthase catalytic subunit): involved in, EXP PMID:4698210; IDA PMID:4821071; IBA; IEA
- ilv3 (dihydroxy-acid dehydratase): involved in, IMP PMID:35325114; IEA
- ilv5 (acetohydroxyacid reductoisomerase): involved in, IBA; IEA
- ilv6 (acetolactate synthase regulatory subunit Ilv6): involved in, ISO; IEA

GO term: L-valine biosynthetic process
The chemical reactions and pathways resulting in the formation of valine, 2-amino-3-methylbutanoic acid.
Identifier: GO:0009099
Synonyms: valine anabolism; valine biosynthesis; valine formation; valine synthesis
Parent terms: is a pyruvate family amino acid biosynthetic process; is a branched-chain amino acid biosynthetic process
